Organism: Gallus gallus
Source: Gene Ontology annotations
Aspect: biological process
Evidence codes: IEA electronic annotation

Genes annotated directly (1):
- FOXB1 (forkhead box B1): involved in, IEA

Further genes annotated to more specific terms (2):
NRP2, SEMA3E

GO term: hypothalamus cell migration
The directed movement of a cell into the hypothalamus region of the forebrain.
Identifier: GO:0021855
Parent terms: is a cell migration; part of hypothalamus development
Child terms with annotated genes: hypothalamic tangential migration using cell-axon interactions (2)
